retina vasculature development in camera-type eye
Homo sapiens, Harmonizome dataset GO Biological Process Annotations

The process whose specific outcome is the progression of the vasculature of the retina over time, from its formation to the mature structure. (Gene Ontology, GO_0061298)

Link: http://amigo.geneontology.org/amigo/term/GO:0061298
Set type: biological process
Association: gene-biological process associations from curated gene annotations
Measurement: association by literature curation

Genes (7):
- PDGFRA (platelet derived growth factor receptor alpha)
- HIF1A (hypoxia inducible factor 1 subunit alpha)
- BMPR2 (bone morphogenetic protein receptor type 2)
- PDGFRB (platelet derived growth factor receptor beta)
- ACVRL1 (activin A receptor like type 1)
- ROM1 (retinal outer segment membrane protein 1)
- ACVR2B (activin A receptor type 2B)
